Organism: Caenorhabditis elegans
Source: Alliance of Genome Resources disease annotations
Evidence codes: IEA electronic annotation

Associated genes (1):
- pacs-1 (Phosphofurin acidic cluster sorting protein 2): implicated via orthology, IEA based on PACS1 (Hsa)

Disease: Schuurs-Hoeijmakers syndrome
An autosomal dominant intellectual developmental disorder that has material basis in an autosomal dominant mutation of the PACS1 gene on chromosome 11q13.1-q13.2.
Identifier: DOID:0070047
Synonyms: autosomal dominant intellectual developmental disorder 17; autosomal dominant mental retardation 17; MRD17; PACS1-RELATED CONDITION; SHMS
Parent terms: is a autosomal dominant intellectual developmental disorder; is a syndrome
